# endoplasmic reticulum

Organism: Mus musculus
Source: miEAA, miRPathDB GO Cellular component mature

microRNAs (8):
- mmu-miR-1191b-3p
- mmu-miR-1224-5p
- mmu-miR-1968-5p
- mmu-miR-3058-5p
- mmu-miR-378b
- mmu-miR-653-5p
- mmu-miR-673-3p
- mmu-miR-7650-3p
